Organism: Mus musculus
Source: Gene Ontology annotations
Aspect: biological process
Evidence codes: IEA electronic annotation; IMP mutant phenotype; ISO sequence orthology; ISS sequence or structural similarity

Genes annotated directly (4):
- Mgat4a (mannoside acetylglucosaminyltransferase 4, isoenzyme A): involved in, ISS
- Hoga1 (4-hydroxy-2-oxoglutarate aldolase 1): involved in, IEA; ISO
- Grhpr: involved in, IEA; ISO
- Agxt (alanine-glyoxylate aminotransferase): acts upstream of or within, IMP PMID:17110443 | involved in, ISS; IEA; ISO

Further genes annotated to more specific terms (1):
Agxt2

GO term: glyoxylate metabolic process
The chemical reactions and pathways involving glyoxylate, the anion of glyoxylic acid, HOC-COOH.
Identifier: GO:0046487
Synonyms: glyoxylate metabolism
Parent terms: is a aldehyde metabolic process; is a monocarboxylic acid metabolic process
Child terms with annotated genes: glyoxylate catabolic process (3)
